Gene set: striated muscle tissue development (GO:0014706)
Species: Drosophila melanogaster
Database: FlyEnrichr library GO Biological Process 2018
Set type: genes annotated to a Gene Ontology biological process

Genes (15):
abd-A EcR Fit1 Fit2 flw kuz lbe lbl lmd Mef2 Msp300 N sls vkg wupA
